GOMF_NADPH_DEHYDROGENASE_ACTIVITY
Homo sapiens, MSigDB 2026.2.Hs, GO molecular function

NADPH dehydrogenase activity

Exact source: GO:0003959

Members (12):
- ADH4 (alcohol dehydrogenase 4 (class II), pi polypeptide)
- AIFM2 (AIF family member 2, ferroptosis suppressor)
- CBR1 (carbonyl reductase 1)
- CBR3 (carbonyl reductase 3)
- CBR4 (carbonyl reductase 4)
- CRYZ (crystallin zeta)
- NQO1 (NAD(P)H quinone dehydrogenase 1)
- PYROXD1 (pyridine nucleotide-disulphide oxidoreductase domain 1)
- RTN4IP1 (reticulon 4 interacting protein 1)
- TP53I3 (tumor protein p53 inducible protein 3)
- VAT1 (vesicle amine transport 1)
- VAT1L (vesicle amine transport 1 like)
